Set: extrapulmonary
Species: Homo sapiens
Database: Harmonizome dataset GeneRIF Biological Term Annotations
Set type: biological term
Association: gene-biological term associations from literature-supported statements describing functions of genes
Measurement: association by literature curation

Genes (10):
- IL4 (interleukin 4)
- P2RY1 (purinergic receptor P2Y1)
- P2RX7 (purinergic receptor P2X 7)
- SLC11A1 (solute carrier family 11 member 1)
- SP110 (SP110 nuclear body protein)
- BRAF (B-Raf proto-oncogene, serine/threonine kinase)
- ANGPT2 (angiopoietin 2)
- IL10RA (interleukin 10 receptor subunit alpha)
- IFNG (interferon gamma)
- NKX2-1 (NK2 homeobox 1)
